Gene set: VPS13B
Species: Homo sapiens
Database: Harmonizome dataset NURSA Protein-Protein Interactions
Description: vacuolar protein sorting 13 homolog B (yeast). This gene encodes a potential transmembrane protein that may function in vesicle-mediated transport and sorting of proteins within the cell. This protein may play a role in the development and the function of the eye, hematological system, and central nervous system. Mutations in this gene have been associated with Cohen syndrome. Multiple splice variants encoding distinct isoforms have been identified for this gene. [provided by RefSeq, Jul 2008] (NCBI Entrez Gene Database, 157680)
Link: http://www.ncbi.nlm.nih.gov/gene/157680
Set type: interacting protein
Association: protein-protein associations by co-occurrence of proteins in complexes recovered using IP-MS
Measurement: protein complex by immuno-precipitation followed by mass spectrometry

Genes (7):
SERPINC1 AFAP1L2 CLPP TYK2 ITPKA FGF20 COX4I1
